Compounds and their targets, Probes & Drugs
Organism: Homo sapiens

Asp-BrPmp-Leu: PTPRC (biochemical pActivity 4.8)
PD218212: PTPRC (biochemical pActivity 6.4)
Cyt-PTP: PTPRE (biochemical pActivity 5.61)
PD085936: PTPRG (biochemical pActivity 6.3)
compound 30k [PMID: 42046270]: PTPRO (inhibitor; biochemical pActivity 6.8)
PD096307: PTPRS (inhibitor; biochemical pActivity 4.4); PTPRD (inhibitor; biochemical pActivity 5.76)
MY10: PTPRZ1 (biochemical pActivity 7.0)
QUINAZOLINE-2,4,6-TRIAMINE: PTR1 (biochemical pActivity 4.23); DHFR (biochemical pActivity 4.57); LMJF06.0860/LMJF_06_0860 (biochemical pActivity 4.08)
TbPTR1 inhibitor 2: PTR1 (biochemical pActivity 4.64)
Antimalarial agent 1: PTR1 (biochemical pActivity 6.62)
PD243693: PTR1 (cellular pActivity 5.4)
PD193660: PTR1 (inhibitor; covalent)
PD194406: PTR1 (inhibitor; covalent)
NSC 624206: PTR3 (inhibitor; covalent)
PD194504: PTR3 (inhibitor; covalent); UBA2 (inhibitor; covalent)
Methylthioinosine: PUNA (biochemical pActivity 4.9); ADOK (biochemical pActivity 5.64)
PD193722: PUP1 (inhibitor; covalent)
PD194113: PUP1 (inhibitor; covalent); PRE2 (inhibitor; covalent)
PD194719: PUP1 (inhibitor; covalent); PRE2 (inhibitor; covalent)
PD194721: PUP1 (inhibitor; covalent); PRE2 (inhibitor; covalent)
PD194730: PUP1 (inhibitor; covalent); PRE2 (inhibitor; covalent)
PD195001: PUP1 (inhibitor; covalent); PRE2 (inhibitor; covalent)
PD195137: PUP1 (inhibitor; covalent); PRE2 (inhibitor; covalent)
PD195418: PUP1 (inhibitor; covalent); PRE2 (inhibitor; covalent)
PD195464: PUP1 (inhibitor; covalent); PRE2 (inhibitor; covalent)
PD195469: PUP1 (inhibitor; covalent); PRE2 (inhibitor; covalent)
FLUOROSALINOSPORAMIDE: PUP1 (inhibitor; covalent); PRE2 (inhibitor; covalent); PRE3 (inhibitor; covalent)
PD193427: PUP1 (inhibitor; covalent); PRE2 (inhibitor; covalent); PRE3 (inhibitor; covalent)
PD193640: PUP1 (inhibitor; covalent); PRE2 (inhibitor; covalent); PRE3 (inhibitor; covalent)
PD193670: PUP1 (inhibitor; covalent); PRE2 (inhibitor; covalent); PRE3 (inhibitor; covalent)
PD193926: PUP1 (inhibitor; covalent); PRE2 (inhibitor; covalent); PRE3 (inhibitor; covalent)
PD193989: PUP1 (inhibitor; covalent); PRE2 (inhibitor; covalent); PRE3 (inhibitor; covalent)
PD194129: PUP1 (inhibitor; covalent); PRE2 (inhibitor; covalent); PRE3 (inhibitor; covalent)
PD194777: PUP1 (inhibitor; covalent); PRE2 (inhibitor; covalent); PRE3 (inhibitor; covalent)
PD194779: PUP1 (inhibitor; covalent); PRE2 (inhibitor; covalent); PRE3 (inhibitor; covalent)
PD194785: PUP1 (inhibitor; covalent); PRE2 (inhibitor; covalent); PRE3 (inhibitor; covalent)
PD194787: PUP1 (inhibitor; covalent); PRE2 (inhibitor; covalent); PRE3 (inhibitor; covalent)
PD194789: PUP1 (inhibitor; covalent); PRE2 (inhibitor; covalent); PRE3 (inhibitor; covalent)
PD194793: PUP1 (inhibitor; covalent); PRE2 (inhibitor; covalent); PRE3 (inhibitor; covalent)
PD194795: PUP1 (inhibitor; covalent); PRE2 (inhibitor; covalent); PRE3 (inhibitor; covalent)
